Organism: Homo sapiens
Source: Harmonizome dataset DepMap CRISPR Gene Dependency
Set type: cell line
Association: gene-cell line associations by sensitivity of cell line to gene knockdown
Measurement: relative cell proliferation

Genes (948):
GLRB, SAXO2, CIBAR1, EPHA6, MORN2, HEXB, MEIOB, MNS1, PIGF, NPVF, IFNA5, RAB28, ZC2HC1A, CDKN3, STK17B, OR6C65, RETREG1, ZNF814, NPY1R, OR2T6, ATF2, SNX16, TFPI, ZNF583, TAS2R50,
EFCAB13, ZNF586, ZNF83, JUP, FBXL20, FAM227B, LIAT1, RNASE2, SAMD9L, SLC17A1, TEX12, ZNF540, PRKAG2, RAD9B, PTAFR, OR4K17, CT83, DNTT, KRT26, VPS50, GLDC, SERPINA6, OR5H15, GCNA, FBXO47,
SSX2IP, C2orf76, PGBD1, FAM47C, ATP5MJ, GID8, PMP2, KRTAP9-9, PGAP3, CCDC30, P2RY12, ZNF585A, IKZF3, MTNR1A, OR6K2, OR2L2, ZNF790, NEK7, SERPINB5, DSC2, SLC10A5, LCE6A, PIAS2, EFCAB11, TMC5,
EXPH5, SPINT3, THAP2, CCDC90B, NAP1L3, USH2A, NEUROD2, TMEM176B, OR5B3, ARL3, PPP1R1B, SNX6, OR52W1, BLTP3B, ENTPD7, PHTF2, CDON, CCDC77, PCDHA12, SCN7A, OR6C74, ISM1, KRTAP29-1, RAD21L1, RBM24,
TRIM49B, MSMO1, H3C6, ACTR3B, PANK1, PI15, KCNH5, NAP1L4, C5orf22, CYP39A1, SULT1E1, ZNF709, GALK2, THUMPD2, MIPOL1, CACNB1, ARL14EPL, OR8K5, OR2H1, TMEM207, CFHR2, CFH, ZNF571, ARHGAP6, ITPRID2,
OTUB2, UBE2U, OR2A5, GSDMB, GNB4, PAIP2, ZNF208, ERO1A, SPINK9, ZNF419, ZBTB8A, ZNF567, OR52L1, CXorf38, ZNF562, PRAME, OR5T2, SNTN, NEDD4, ZNF727, RALBP1, ATL1, NEMP2, C7orf57, CNOT6,
TPH1, KRT28, VNN2, ZFYVE27, CHIC2, GALC, IFT25, DNAAF4, CHL1, OR8H3, DEUP1, HSD17B7, INO80C, POMT1, KRT222, ZPBP, ANO2, ANO3, TXNDC8, DAZL, RAD51AP1, INSYN2A, REC114, RAD51AP2, FAN1,
DEFB135, TMEM38B, OTUD4, SVIP, MGST3, PFKFB2, ZNG1A, NUCKS1, OR10A7, PLXDC1, PCMTD2, OR5H2, SERPINB8, MT1A, ZNF845, ERP44, GPR87, FERMT1, OR51M1, MIEN1, TMEM42, ACKR2, C12orf42, AKR1C2, C1orf141,
TBC1D31, CCDC102B, RPRD1A, CCR2, USP30, GYPE, PPP3R1, DESI1, ACSM3, AP3M2, ZNF782, DMC1, KANK1, GUF1, CNGA1, CD1E, CETN3, CTXN2, CFAP47, CYP2J2, ZNF165, IQCB1, MAP4K3, HAT1, ZNF432,
SAXO1, GABRA1, HOOK1, ZNF81, CASP3, ZBED11, MMP25, KRTAP3-2, TRIM59, HMGN4, KBTBD4, KLHL2, EDF1, SPDYA, OR5M11, NAA16, STK33, AFDN, LRTM1, ZNF675, NDUFS6, TERB2, PABPC4, NTS, ZNF844,
C11orf65, IPCEF1, SLC2A3, ACTR3C, AGR3, PARPBP, ZNF175, SC5D, YIPF4, BAG5, CD48, AP4S1, CDK17, HOOK3, ARL1, TTC33, SPMIP3, PIGP, RPTN, TAS2R30, ARV1, IQUB, C19orf18, CBX5, BTRC,
SLN, DYNC2LI1, MITD1, ERI2, ADI1, NR2C1, TLL1, SAA4, LASP1, ACADSB, SH3GL2, TM4SF20, ST3GAL6, SEMA3C, RLN1, RAPGEF2, KRT12, TGIF2LX, ABCB1, SLC37A2, NR1D1, PIGT, PIK3R3, CACNG2, PNMT,
H1-3, ZPLD1, DCPH1, DEFB119, ZNF587, PAOX, SLC22A10, RDM1, SEC22A, BIRC3, RGS13, OR5M9, ZNF415, CDC25C, CTSV, OR51V1, NANP, RO60, NR1H4, BTBD3, NLGN1, CCR4, MARCHF4, SPTLC2, OR5I1,
MTRF1, CFAP36, CCDC62, H2BC10, PDE7A, ZNF740, CLEC4A, TENT2, ZNF44, RALB, ATP5MK, AP1G1, EPPIN, CLXN, RARA, ANKRD23, CHD9, NUP37, OR5A2, TP53I13, DEFB118, MYH14, MTRES1, ZPBP2, OR52A5,
TRIM38, CCR7, PCMTD1, TEX101, SLC35A1, OR7E24, ACER2, FAIM, METTL13, SLC39A8, ZBTB40, PEX14, CEACAM4, PAIP1, RBM44, POC5, SCIN, FER, KPNA4, PLS3, B2M, TMED5, ZBED8L, SGK3, SLCO1B1,
DEFB131A, PIP4K2B, ARMH1, SPZ1, ZNF677, DCAF4L2, SUV39H2, CNPY1, CCDC152, RARB, FABP3, ZNF736, TLR7, TUBA1A, ULK3, ZNF222, CAMK2D, LRRC1, ARHGEF28, STEAP2, PDHA2, OTOG, FBXO43, ZDHHC7, NUFIP2,
OR5P3, NRG4, STKLD1, SPATA7, NT5C3A, MOCOS, AP5M1, FBXO44, INPP5F, ECI2, ZNF354A, OR51D1, MS4A7, NTMT2, ERV3-1, ZMYND12, NEU3, RABGAP1, CKAP2, USP19, CHAC2, SCRN3, EFHC2, ZNF484, KRTAP3-1,
TINAG, NCOA6, ARG2, SLITRK2, PMCH, GJA10, PTGR1, UBXN2A, PSME3IP1, SCOC, OR4F6, MC4R, SKAP2, ELMOD1, LGALS7, TMEM126B, ZNF711, VRK2, IL31, TAF7L, HEATR9, RDX, USP6, FAM111B, SHC3,
MS4A2, CEACAM7, TM2D1, SETDB2, SEL1L2, NWD2, RERG, OR9I1, TOP2B, MT1HL1, ZNF157, PPP3CB, TMEM156, CDH5, MDGA2, SLC28A2, ATP6V0E1, SPAG16, ZRANB1, MBOAT1, G2E3, PDZD9, RWDD1, ZNF230, PRLR,
GBP4, LYZL6, COXFA4L2, CCL1, ACADL, XIAP, CTSO, SPMAP1, AK8, KPNA6, PTBP3, GAB1, GSDMC, PCGF5, OR5M10, LRRTM4, FRK, SLC25A17, ZNF235, GBE1, NEK10, CPB1, PRR15L, TMEM178A, FAM181A,
MYL9, POGLUT2, TMEM273, PHACTR2, ZBBX, SLC35F5, LCN8, ERAP2, DEFB129, STK3, P3H1, DEFB123, MIER1, BBOF1, MAK, NIBAN1, ETV3, ARMCX1, FAM169A, CLNK, ITGA2, CARMIL1, IFIT1, ANKRD28, CHRNA6,
CETN2, IFNA7, AHSA1, KIF9, AP1S3, SNTA1, ZBTB6, DEFB121, ACVR2A, GCNT4, ITGA1, C18orf63, LELP1, BICDL1, ZNF417, FAM171B, PIWIL1, GMFB, GPR63, RHEX, DNAJB7, AIDA, EFCAB5, OR4S2, FGA,
NSUN3, ZKSCAN2, MAOB, LPAR6, NECAP1, SPANXN4, SATL1, DDAH1, ZNF99, ABCA5, MAP3K13, NHLRC3, OR5AS1, NHSL3, HACE1, KCNA4, ZKSCAN5, GABRA6, CSTA, PRICKLE2, MYO6, ZNF486, UBE2D1, ACSL5, MECOM,
PPARGC1A, ABHD2, STX3, HSP90AB1, GRIA1, ZNF75A, RBM43, PER3, ITSN1, ZFAND6, C1S, HMMR, CACNG3, TAX1BP3, CFAP97D1, SCPEP1, TM2D3, CCDC172, CDADC1, CCDC112, SHC1, OR5B17, TM2D2, OR10AG1, OR10H2,
UGT3A2, NXPE1, VPS36, RABL6, ESCO2, ZNF302, WDR76, NUDT10, CCL7, DNAAF6, GKAP1, IL23R, RPS6KA3, LYPLAL1, PEX13, OXR1, TRA2A, FAM24A, PLEKHJ1, THYN1, RMDN2, NDUFA5, ACOX1, UPF3B, CYP2C9,
ULK2, SOS1, RANBP10, ZNF813, MAPDA, CSNK1G3, CDKN2AIP, CDK5RAP1, CALN1, G6PC1, CEP85, JKAMP, ZNF510, AMPD2, HAP1, DNAJB14, COP1, ZNF334, CREB3L4, ETV4, NUCB2, CHRNG, ARHGAP15, ARL6, ACKR4,
INO80D, OCRL, LPXN, GLDN, MAP2K4, B3GALT2, TEX36, PIGW, KDM1A, DYNLL2, ERBB2, C16orf89, MTMR10, ADGRL2, ASH2L, ZNF195, TIGD4, PRKACB, CABCOCO1, IGIP, LRRC3C, PCDHGA9, GDF9, TCN1, RNF180,
MRPL30, KLRD1, ABHD13, IL1RAP, RBM12, ICA1L, MTR, CLGN, ZFP37, LARP7, TNS4, ZNF93, MEIG1, BHLHE23, RAPGEFL1, C5orf52, STMN1, P2RY10, IER3IP1, PRKCZ, USP6NL, BCL2L15, PTPN4, TSGA10, SACK1D,
RAD18, PCDHA6, TAS2R43, TAS2R10, DDX50, MTFR2, TAS2R16, BMP10, MT1X, FXR1, ST8SIA6, OR1N1, IRF2, CD163, SELENOK, ZC2HC1C, CSNK1G1, CASP7, SESTD1, TAF1L, PLA2G5, MMEL1, PLN, TALDO1, LRRN1,
OR5D18, CBS, FSBP, ANKMY2, THUMPD1, DNAI4, ORMDL3, MOAP1, PCDHGB1, KRT25, ZNF706, TSACC, OOSP2, ADAM17, UCHL5, DLG1, HIGD1A, SPOPL, SLC30A7, ZNF248, SH3GLB1, CD55, AIG1, ZNF280D, UHRF2,
DGCR6, ATAD1, IL17RD, COX7A2L, CAB39L, SLCO6A1, HSF2, SLAMF1, DET1, ZNF816, CLUH, PCDHA4, CC2D2B, PAPSS2, FAM229A, MAEA, OR6C3, ST3GAL3, LHPP, TNRC6B, ZNF425, WASF2, POGLUT1, PHEX, PALS1,
MPPED2, CATSPER3, UGT2B17, BMP8A, BET1, RIF1, GJD3, FBXO25, APC, RAB4A, CMC1, C6orf62, OR10G8, ODAD3, DSTN, ZNF679, CHRNA7, UGT1A5, PEX26, ACOT12, MTRR, RCOR1, WDR41, OR1N2, SMIM29,
HEBP1, RHOC, OR2T10, SULT6B1, C1orf146, SCN9A, ACO1, GPCPD1, MT1M, IL2RA, MAGEA1, ABCD2, ABCB11, AZIN2, FERRY3, SEC24A, KRTAP17-1, SFT2D1, CYTH1, KRT81, BFAR, POLR3D, MIIP, RNF139, CCDC91,
CERS5, TMBIM4, TMEM167A, CDC42SE2, TCN2, SPA17, ESRP2, PTPRM, LIN9, BSDC1, MBTD1, BAG4, CBLL1, SVEP1, EFCAB14, KRTAP24-1, CIROZ, GTF2A1L, DMD, PSG4, ZDHHC11, G3BP2, DNAJC2, LPGAT1, AK1,
RFTN1, ADAM7, SYCP1, SLC19A2, TTC12, ZNF529, SLC39A14, RANBP17, BCAP29, SPAG5, TRIM6, PTGES3, PLA2G7, NUP35, ICA1, CETP, HPGDS, TSHB, CLEC18A, ASB17, MIX23, PRAMEF14, KPTN, GYPA, CLDN11,
DYDC1, TSPAN19, SPEM2, SCIMP, VPS33B, TMEM50B, C8orf76, PEX2, TNFRSF17, DDA1, VASP, HEXIM1, APPL2, OLR1, FOLH1, MCPH1, SGCG, C1orf56, SEBOX, GSK3B, PON2, LEKR1, HSPH1, CYP4Z1, ATOSA,
C2orf15, LGI2, NDUFS7, PCSK2, ZNF610, PCGF2, RAB11A, OR6T1, VPS29, MTERF3, FAM91A1, ASH1L, ITGA9, ZNF665, LAYN, TUBD1, ABCB4, EDIL3, ARPP19, RPL22L1, RBM20, KRT38, NRGN, OR4K1, TMC3,
NFRKB, CISD3, STXBP3, TMEM201, RBM33, PSG1, ANKS1B, SLC25A40, FASLG, ZCCHC10, ARHGAP8, ZNF514, CST9L, EPB41L1, ZNF69, IL5, MPC2, LY9, CLDN2, CEMP1, ACSBG2, EXOC4, MAP3K3

Gene list: NCIN87
Tubular Stomach Adenocarcinoma cell line (Cancer Dependency Map)
Link: https://depmap.org/portal/cell_line/ACH-000427
